positive regulation of steroid metabolic process
Mus musculus, Gene Ontology annotations

Any process that activates or increases the frequency, rate or extent of the chemical reactions and pathways involving steroids.

Identifier: GO:0045940
Synonyms: positive regulation of steroid metabolism; up regulation of steroid metabolic process; up-regulation of steroid metabolic process; upregulation of steroid metabolic process
Parent terms: is a regulation of steroid metabolic process; is a positive regulation of lipid metabolic process
Regulates: positively regulates steroid metabolic process
Child terms with annotated genes: positive regulation of steroid biosynthetic process (47); positive regulation of cholesterol metabolic process (35)
Aspect: biological process
Evidence codes: ISO sequence orthology

Genes annotated directly (1):
- Scp2 (sterol carrier protein 2, liver): involved in, ISO

Further genes annotated to more specific terms (55):
Abcg1, Abcg4, Adora2b, Agt, Agtr1a, Agtr1b, Akt1, Apoa1, Apoe, Bmp6, Ces1a, Ces1e, Ces1f, Ces1g, Cga, Chlsn, Cyp17a1, Cyp7a1, Dab2, Fdps, Fgf1, Fshb, Gh, Gnai1, Gpr146,
Ifng, Igf1, Igf1r, Igf2, Il1a, Insig1, Insig2, Kpnb1, Mapk1, Mbtps1, Mbtps2, Mc2r, Npy1r, Nr1d1, Nr5a2, Paqr3, Pck1, Pomc, Por, Ppargc1a, Prkaca, Qki, Scap, Sec14l2, Srebf1,
Srebf2, Star, Stard4, Tnf, Wnt4
